Golgi medial cisterna (GO:0005797)
Caenorhabditis elegans, WormEnrichr library Coexpression Predicted GO Cellular Component 2018

Set type: genes predicted for the term from their co-expression with genes already linked to it

Genes (74):
- lgc-10 (Neur_chan_LBD domain-containing protein)
- gcy-18 (Receptor-type guanylate cyclase gcy-18)
- lgc-56 (Ligand-Gated ion Channel;Ligand-gated ion channel 50)
- unc-25 (Glutamate decarboxylase;Glutamate decarboxylase 1)
- rab-3 (Ras-related protein Rab-3)
- cic-1 (Cyclin-C)
- shw-1 (BTB domain-containing protein)
- ser-2 (G-protein coupled receptors family 1 profile domain-containing protein;Tyramine receptor Ser-2)
- gar-2 (G-protein coupled receptors family 1 profile domain-containing protein;Muscarinic acetylcholine receptor gar-2)
- R05D3.8 (Putative RNA-binding protein R05D3.8)
- npr-18 (Neuropeptide receptor 18)
- snx-27 (Sorting nexin-27)
- lgc-30 (Neurotransmitter-gated ion-channel ligand-binding domain-containing protein)
- mgl-3 (G-protein coupled receptors family 3 profile domain-containing protein)
- unc-38 (Acetylcholine receptor subunit alpha-type unc-38)
- gpa-7 (Guanine nucleotide-binding protein alpha-7 subunit)
- mtm-1 (Phosphatidylinositol-3,5-bisphosphate 3-phosphatase mtm-1)
- amt-3 (Putative ammonium transporter 3)
- glr-1 (Glutamate receptor 1)
- lgc-29 (Neurotransmitter-gated ion-channel ligand-binding domain-containing protein)
- unc-119 (Protein unc-119)
- ncx-4 (Sodium/calcium exchanger membrane region domain-containing protein)
- mec-4 (Degenerin mec-4)
- qui-1 (Protein qui-1)
- daf-19 (RFX-like transcription factor daf-19)
- dop-5 (G-protein coupled receptors family 1 profile domain-containing protein)
- acr-14 (AcetylCholine Receptor)
- tsp-7 (Tetraspanin)
- ubc-21 (Ubiquitin-conjugating enzyme E2 21)
- ida-1 (Receptor-type tyrosine-protein phosphatase-like ida-1)
- lgc-38 (Gamma-aminobutyric acid receptor subunit beta)
- lgc-57 (Glycine receptor subunit beta-type 4)
- trpp-6 (Trafficking protein particle complex subunit 6B)
- evl-20 (ADP-ribosylation factor-like protein 2)
- madf-8 (MADF domain-containing protein)
- unc-18 (Acetylcholine regulator unc-18)
- jnk-1 (Stress-activated protein kinase jnk-1)
- ser-3 (G-protein coupled receptors family 1 profile domain-containing protein)
- lgc-4 (Ligand-gated ion channel 4)
- cho-1 (High-affinity choline transporter 1)
- acr-2 (Acetylcholine receptor subunit beta-type acr-2)
- mec-7 (Tubulin beta-1 chain)
- npr-16 (G-protein coupled receptors family 1 profile domain-containing protein)
- npr-17 (putative G-protein coupled receptor C06G4.5)
- C35D10.12 (Methyltransferase type 11 domain-containing protein)
- egl-21 (Carboxypeptidase E)
- C33A11.2 (Aa_trans domain-containing protein)
- trk-1 (Protein kinase domain-containing protein)
- glc-3 (Ig-like domain-containing protein)
- unc-79 (Uncoordinated protein 79)
- sulp-1 (STAS domain-containing protein)
- pgs-1 (CDP-diacylglycerol--glycerol-3-phosphate 3-phosphatidyltransferase)
- lgc-39 (Ligand-Gated ion Channel)
- atg-13 (Autophagy-related protein 13 homolog)
- ceh-24 (Homeobox protein ceh-24)
- ztf-3 (C2H2-type domain-containing protein)
- cfap-20 (Cilia- and flagella-associated protein 20)
- sol-1 (Suppressor of lurcher protein 1)
- clh-2 (Chloride channel protein)
- ubc-17 (putative ubiquitin-conjugating enzyme protein 17)
- gnrr-1 (G-protein coupled receptors family 1 profile domain-containing protein)
- cha-1 (Choline O-acetyltransferase)
- gcy-8 (Receptor-type guanylate cyclase gcy-8)
- pmk-2 (Mitogen-activated protein kinase pmk-2;mitogen-activated protein kinase)
- unc-86 (Transcription factor unc-86)
- acl-11 (Phospholipid/glycerol acyltransferase domain-containing protein)
- sir-2.4 (NAD-dependent protein deacetylase sir-2.4)
- lim-4 (LIM/homeobox protein lim-4)
- mapk-15 (Mitogen-activated protein kinase 15)
- npr-27 (G-protein coupled receptors family 1 profile domain-containing protein)
- tyra-3 (G-protein coupled receptors family 1 profile domain-containing protein)
- exos-3 (Exosome complex component RRP40)
- lgc-58 (Ligand-Gated ion Channel)
- scrm-1 (Phospholipid scramblase)
